GO term: insulin-like growth factor binary complex
Species: Rattus norvegicus
Database: Gene Ontology annotations
Description: A complex of two proteins, which in animals is 50kDa and consists of the insulin-like growth factor (IGF) and one of the insulin-like growth factor binding protein-1 (IGFBP-1), -2 (IGFBP-2), -4 (IGFBP-4) and -6 (IGFBP-6). The complex plays a role in growth and development.
Identifier: GO:0042568
Synonyms: IGF binary complex
Parent terms: is a insulin-like growth factor binding protein complex
Aspect: cellular component
Evidence codes: IDA direct assay; IEA electronic annotation; ISO sequence orthology

Genes annotated directly (2):
- Igfbp3 (insulin-like growth factor binding protein 3): part of, IDA PMID:9346943
- Igfbp6 (insulin-like growth factor binding protein 6): part of, IEA; ISO
